Scapuloperoneal Myopathy, X-Linked Dominant
Homo sapiens, Harmonizome dataset DisGeNET Gene-Disease Associations

Link: https://www.disgenet.org/browser/0/1/0/C2678061
Set type: disease
Association: gene-disease associations curated from genetic association studies
Measurement: genetic association by data aggregation from genome-wide association and other genetic association studies

Genes (29):
TMED7-TICAM2, CUX1, ARHGAP24, CASP3, ZNRD2, FAS, ESR1, CDKN2A, LPP, TMED7, FASLG, CASP7, CRTAP, MDM4, MC1R, CASP6, TP53, TICAM2, IFI27, MDM2, PSMD9, GSTT1, ALOX5, DCTN6, FHL1,
TP73, ALOX15, CYTIP, GSTP1
